PUF60
Homo sapiens, miEAA, miRTarBase mature

microRNAs (3):
hsa-miR-218-5p, hsa-miR-484, hsa-miR-93-3p
